Gene list: phosphatidylinositol-3,5-bisphosphate binding (GO:0080025)
Species: Caenorhabditis elegans
Database: WormEnrichr library Coexpression Predicted GO Molecular Function 2018
Set type: genes predicted for the term from their co-expression with genes already linked to it

Genes (42):
cyb-1 lin-35 pap-1 adr-2 aptf-3 cdk-1 tsp-12 aap-1 bath-42 ergo-1 dut-1 lin-54 drsh-1 rfl-1 lag-1 dsh-2 akt-1 plk-1 pcn-1 eri-1 zipt-2.4 cdc-25.1 cdc-6 imb-2 mcm-10
cep-1 rpa-1 gld-3 slx-1 dscc-1 msh-2 rcor-1 zen-4 F56F11.4 sut-6 lex-1 ubc-25 sin-3 cku-80 vrk-1 lin-53 fsn-1
